Organism: Homo sapiens
Source: Harmonizome dataset GO Biological Process Annotations 2025
Set type: biological process
Association: gene-biological process associations from curated gene annotations
Measurement: association by literature curation

Genes (27):
ALDOB, ENO1, ENO2, ENO3, FOXK1, FOXK2, GPD1, GPD1L, HOOK2, HOOK3, MAP4K2, MDH1, MDH1B, NUDT12, NUDT13, NUDT17, PCDHB16, PFKL, PFKM, PFKP, PGAM2, PGAM4, PGK1, PGK2, PROC,
TAC4, VCP

Set: NADH metabolic process
The chemical reactions and pathways involving reduced nicotinamide adenine dinucleotide (NADH), a coenzyme present in most living cells and derived from the B vitamin nicotinic acid. (Gene Ontology, GO_0006734)
Link: http://amigo.geneontology.org/amigo/term/GO:0006734
